Organism: Homo sapiens
Source: ChEA3 tissue library, muscle
Content: genes co-expressed with the factor in samples of this tissue

Co-expressed genes (300):
BEX3, SPATA4, HEPACAM, RAX, SOX2, VSX2, AC006509.7, RP11-179A10.2, EYA1, RPS20P35, RP11-290O12.1, RPS20P2, HTATSF1P1, CCNI2, RP11-390K5.1, AC016700.6, FAM231C, RP11-24B13.2, Z97634.3, PAX6, CH507-152C13.3, ATOH7, SCYL3, RPS23P8, RP11-761N21.2,
RPS6P7, RP11-1217F2.17, SLC60A2P1, RPL39P3, RPL41P2, RP11-1217F2.18, DAPL1, DCD, RP11-217O12.1, MTND6P10, CRABP1, UBXN6, RP11-113I24.1, PLSCR5, AC005255.3, RP11-344L13.1, MMAB, RP11-328L11.1, RIT1, MTND6P13, SPINT2, RP11-154D6.2, SPATA17, MYADML, RP11-694O4.1,
BEX4, CRB1, MIXL1, RP6-166C19.22, GARIN2, PLD5, RGS12, PCDHA1, RGS16, RP11-358L22.2, RP1-190J20.2, NF1P3, CTD-2224J9.4, OTX2, RP5-994D16.11, RP11-484L7.1, ZNF333, BEX1, GPR148, MTND1P23, RBM22P2, ZNF688, MSR1, POU4F2, HNRNPDP2,
FGF19, AP000619.5, RP11-185J20.2, RP13-93L13.2, NANOGNBP1, RP11-331O9.2, RP11-354K4.1, B3GAT2, MTND2P6, LYPD4, MC4R, SHH, RP11-567B20.2, RPS29P24, RP11-404E12.1, TSPAN15, EPHA8, HNRNPA1P40, RP5-928E24.4, FEZF1, PDK1, DOK4, AC073055.2, HES5, RHD,
RP3-468B3.4, TYR, TBR1, AC026271.5, CTD-2272G21.1, HOXB1, ARHGEF26, CCDC74BP1, MTND2P7, RP11-563H6.1, BEX2, RP11-628J14.1, CTC-575D19.1, BCL11A, OTX1, H3-3A, CAPN12, LHX2, MLLT3, RP11-483E23.3, VCAM1, HMGN3, GPM6A, RFC3P1, PRRG3,
RP4-724P12.2, HDHD3, ZNF738, TMED4, GALP, TAGLN3, BLOC1S3, EXPH5, MAGEA3, LCMT2, GCNT4, PDE6D, ODAM, KATNBL1P1, ARTN, NEUROD1, OLIG3, AMER3, ZNRF4, RPS27P18, APOBEC3D, ANKRD13D, RPSAP48, RP11-298E10.1, OR4U1P,
PAQR8, ISOC1, TMSB15A, MAGEA2, OR4K6P, OR7E14P, MT-CYB, TSPAN6, MAGEA12, VN1R17P, UQCRHP1, CMB9-22P13.1, STPG1, TTR, HMGCLL1, AP000568.2, OR8A3P, RAB28P1, SPRR1B, ZNF397, TAFA4, OR5A1, BIK, QRFPR, APOOP1,
SRGAP1, GAGE12H, AGGF1P5, MYCN, RP3-416J7.1, CREM, AC012497.2, CLCNKB, PPM1K, UNCX, BRINP2, GSTA4, IFITM3, FZD3, SC5D, LLPHP1, CSAG1, RND2, SOX3, AC005752.10, BTBD17, LARP7P1, RP11-649E7.8, WASF1, MYH6,
CPS1, SLIT1, TMSB15B, RP11-107P7.2, MTCO3P4, WFIKKN1, H1-10, STMN1, CNNM2, CSAG3, OR4F5, SLC5A2, RP11-814M22.2, RP11-1267H10.3, MTND6P8, AC112719.1, NANOGP2, RP11-390C19.1, RP11-1396O13.15, VN1R36P, RPL13AP5, YWHAZP8, MTND5P41, RTL8A, RSPH14,
RP11-101B14.1, PTH2, PPP1R17, OPRPN, ZNF280B, RP11-35D5.4, PCDHA5, STK31, GATA5, MND1, LRFN1, TRIM77BP, SLC3A1, RP11-483E23.9, SLC30A3, FABP5P4, BEX5, PURG, OR7E28P, RP11-123C21.2, MIF, IRX4, FABP7, OR5W1P, WNT2,
TUBBP11, CMAS, AC005178.1, NUP62CL, LTB4R2, CDH3, RP11-408E5.4, GPR27, AC010655.1, TSEN34, IGHVII-65-1, ID4, NEUROD2, RP11-115A15.4, CRYBA1, IGLJ5, OR4K12P, DCT, AC002523.1, RP11-846F4.11, NPY5R, EFNA5, RP3-499B10.3, IQCF5, RP11-289E15.1,
BTN3A2, CBX4, RPL35P5, RP11-324H7.1, CRYBB1, PTMA, LIX1, OR8B2, RP11-325M4.2, INSM1, GJD2, RP11-93O17.2, MARCKSL1P2, HEY2, LIPH, RPS27P25, SMCO4, ATP6V1B1, CELF4, RP11-550A9.1, SDC3, RP11-691N7.6, IGKV3-31, CEP41, PCP4

Transcription factor: NEUROG1 (neurogenin 1)
